6-phosphofructokinase activity
Canis lupus familiaris, Gene Ontology annotations

Catalysis of the reaction: ATP + D-fructose-6-phosphate = ADP + D-fructose 1,6-bisphosphate.

Identifier: GO:0003872
Synonyms: 6-phosphofructokinase reduction
Parent terms: is a phosphofructokinase activity
Aspect: molecular function
Evidence codes: IBA biological aspect of ancestor; IEA electronic annotation; ISS sequence or structural similarity

Genes annotated directly (4):
- A0A8I3PH64: enables, IEA
- PFKL (phosphofructokinase, liver type): enables, IEA
- PFKM (phosphofructokinase, muscle): enables, IEA; IBA; ISS
- PFKP (phosphofructokinase, platelet): enables, IEA
